# GO0032454 histone demethylase activity h3 k9 specific

Organism: Mus musculus
Source: miEAA, miRWalk GO mature

microRNAs (4):
mmu-miR-24-3p mmu-miR-136-5p mmu-miR-7b-5p mmu-miR-425-5p
